FOXD2 (forkhead box D2)
Homo sapiens, ChEA3, Enrichr query co-occurrence library

Content: the 300 genes that most often appear with the factor in gene lists submitted for enrichment analysis

Co-occurring genes (299):
FOXC1, BHLHE40, FOXD1, TINAGL1, GATA3, HHAT, MAFB, AURKB, NCOA3, PTP4A3, VSIG2, EGR1, FOXC2, OSER1, NR2F2, PXDN, NR4A2, LRIG1, DLEC1, HOOK2, NFIA, MECOM, EGR2, ATF3, LOXL2,
FOS, TFAP2A, SOX9, DDR2, IRX3, FOXD3, FOXF2, FOXQ1, ID3, FOXA1, HOOK1, DDIT4, LPAR1, MRTFA, KLF4, RUNX3, CYP1B1, CASZ1, LEF1, SMIM29, MEIS2, TBX3, TBX2, MSX2, EGR3,
IRX5, ID2, TBX15, ANK1, TWIST1, GFI1, JUN, MEIS1, ALX4, MSX1, GATA2, MLF2, MELTF, CACNA1A, HIC1, CELSR1, EOMES, CXCL10, DHRS3, MAF, CXCR4, CCN1, FOSB, EBF1, GDF15,
FZD9, CCND1, SOX4, DUSP6, RUNX1, PLPPR3, CPA4, CYP26B1, C1QTNF1, GATA6, NR2F1, GADD45B, TGFBR3, E2F2, GLI2, PITX2, ZFHX3, ADM, SIX1, HOXA5, PLPP3, PDGFRA, CEBPA, PAX9, CDKN1C,
FGFR1, FOXL1, FHL2, HLX, PRDM1, THBS1, FOSL2, IGFBP3, SOX11, CXCL12, LMX1B, CHD6, ID1, BMP4, SOX2, DPYSL2, SATB2, POU3F2, KLF6, DUSP4, PITX1, SIM2, ETS1, TBX1, CDKN1A,
GATD3, GBX2, PRNP, FOXA2, WNT4, FGFR2, MYC, FGFR3, GADD45A, EBF3, ZBTB16, SOCS2, GAS1, EFNB2, SGK1, PTGER4, HOXD9, DUSP5, PTPRU, PCDHB16, IGFBP5, EN1, COL5A1, LHX2, CEBPB,
TENT5C, ARHGEF16, FLI1, SMAD6, NFATC1, CADM1, ARID5B, JUNB, BMP7, PTCH1, AHNAK, NELL2, PAX6, HOXC4, SMAD7, DKK1, ZEB2, TGFBI, CDKN2C, MNX1, ATOH8, EFNA2, RGS2, PRRX1, SFRP1,
MOCOS, FZD1, HMGA2, ID4, EPAS1, CAMK2N1, ALDH1A3, NGFR, COL1A1, ASCL2, EYA2, ELF3, DMRTA2, ERRFI1, PHLDA1, BCL6, SIX2, KAZALD1, SULF2, NR5A1, SPRY1, NUAK1, BCL11B, PMAIP1, NR5A2,
SERPINB8, PROX1, IGFBP4, CCN2, BTG2, PRDM16, FZD2, KIF26B, DLX2, JAG1, THBD, DUSP12, ONECUT2, EPHA2, POU3F3, TBX18, HOXB6, KLF5, IER3, FOXF1, NES, CBX4, NTN1, FOXG1, EFNA5,
PFKFB3, CREB3L1, FOXO1, CNTN1, ADAM12, NRP1, EDN1, ENC1, PMEPA1, CDKN2B, TAL1, GLI1, KLF9, SLC2A1, NPPC, FMO4, POU3F1, INHBA, FST, OSR2, FOSL1, LHX9, ABTB2, HOXD8, PPARG,
KLF2, FOXB1, DSP, TCF7L2, ZIC1, CTDSP2, PTGS2, WT1, HSPB1, SLC6A2, NFIX, SMAD3, RORA, SYNPO, TFAP2B, SOCS3, RGS16, SOX6, MYB, HEY2, HOXB3, ETV4, VCAN, ITM2C, NIBAN1,
BCL11A, GDNF, PKN1, RUNX2, BCL3, PBX1, BCAR3, BARX1, ZIC2, FN1, SNAI1, NAV2, ADGRG1, ITGA3, GPRC5C, IQGAP2, IGFBP7, E2F8, NPAS2, VIM, NFATC2, CCND2, COL4A1, CSTB
